Set: fak
Species: Homo sapiens
Database: Harmonizome dataset Phosphosite Textmining Biological Term Annotations
Set type: biological term
Association: protein-biological term associations by occurrence of biological term in abstracts of publications describing phosphosite on protein
Measurement: association by text-mining

Genes (83):
- ACTN1 (actinin alpha 1)
- ACVR1B (activin A receptor type 1B)
- ADK (adenosine kinase)
- AKT1 (AKT serine/threonine kinase 1)
- ARHGAP5 (Rho GTPase activating protein 5)
- ATP2B4 (ATPase plasma membrane Ca2+ transporting 4)
- BCAR1 (BCAR1 scaffold protein, Cas family member)
- BMX (BMX non-receptor tyrosine kinase)
- CAV1 (caveolin 1)
- CAV2 (caveolin 2)
- CDCP1 (CUB domain containing protein 1)
- CDH5 (cadherin 5)
- CFL1 (cofilin 1)
- CREB1 (cAMP responsive element binding protein 1)
- CRK (CRK proto-oncogene, adaptor protein)
- CTTN (cortactin)
- DNM2 (dynamin 2)
- EGFR (epidermal growth factor receptor)
- EIF4EBP1 (eukaryotic translation initiation factor 4E binding protein 1)
- ENG (endoglin)
- EPHB1 (EPH receptor B1)
- ERBB2 (erb-b2 receptor tyrosine kinase 2)
- EZR (ezrin)
- FGB (fibrinogen beta chain)
- FYN (FYN proto-oncogene, Src family tyrosine kinase)
- GIT1 (GIT ArfGAP 1)
- GIT2 (GIT ArfGAP 2)
- GRB7 (growth factor receptor bound protein 7)
- GSK3A (glycogen synthase kinase 3 alpha)
- GSK3B (glycogen synthase kinase 3 beta)
- IGF1R (insulin like growth factor 1 receptor)
- INSR (insulin receptor)
- ITGB1 (integrin subunit beta 1)
- KDR (kinase insert domain receptor)
- LIMK1 (LIM domain kinase 1)
- LIMK2 (LIM domain kinase 2)
- LYN (LYN proto-oncogene, Src family tyrosine kinase)
- MAP2K1 (mitogen-activated protein kinase kinase 1)
- MAPK1 (mitogen-activated protein kinase 1)
- MAPK14 (mitogen-activated protein kinase 14)
- MAPK3 (mitogen-activated protein kinase 3)
- MAPK7 (mitogen-activated protein kinase 7)
- MAPK8 (mitogen-activated protein kinase 8)
- MAPK8IP3 (mitogen-activated protein kinase 8 interacting protein 3)
- MERTK (MER proto-oncogene, tyrosine kinase)
- MET (MET proto-oncogene, receptor tyrosine kinase)
- MYL12B (myosin light chain 12B)
- NAGK (N-acetylglucosamine kinase)
- NANOG (Nanog homeobox)
- NF2 (NF2, moesin-ezrin-radixin like (MERLIN) tumor suppressor)
- P2RX6 (purinergic receptor P2X 6)
- PDCD6IP (programmed cell death 6 interacting protein)
- PLCG1 (phospholipase C gamma 1)
- PRKCA (protein kinase C alpha)
- PRKCD (protein kinase C delta)
- PTEN (phosphatase and tensin homolog)
- PTK2 (protein tyrosine kinase 2)
- PTK2B (protein tyrosine kinase 2 beta)
- PTPN11 (protein tyrosine phosphatase non-receptor type 11)
- PTPN12 (protein tyrosine phosphatase non-receptor type 12)
- PTPRA (protein tyrosine phosphatase receptor type A)
- PXN (paxillin)
- RAC1 (Rac family small GTPase 1)
- RACK1 (receptor for activated C kinase 1)
- RAF1 (Raf-1 proto-oncogene, serine/threonine kinase)
- RPS6KB1 (ribosomal protein S6 kinase B1)
- RPS6KB2 (ribosomal protein S6 kinase B2)
- SH3GL1 (SH3 domain containing GRB2 like 1, endophilin A2)
- SHC1 (SHC adaptor protein 1)
- SMAD2 (SMAD family member 2)
- SMAD3 (SMAD family member 3)
- SNCA (synuclein alpha)
- SRC (SRC proto-oncogene, non-receptor tyrosine kinase)
- SSH1 (slingshot protein phosphatase 1)
- STAT3 (signal transducer and activator of transcription 3)
- SYK (spleen associated tyrosine kinase)
- TGFB1I1 (transforming growth factor beta 1 induced transcript 1)
- TP53 (tumor protein p53)
- TRIO (trio Rho guanine nucleotide exchange factor)
- VCL (vinculin)
- WASL (WASP like actin nucleation promoting factor)
- WNK2 (WNK lysine deficient protein kinase 2)
- YES1 (YES proto-oncogene 1, Src family tyrosine kinase)
